Organism: Homo sapiens
Source: Harmonizome dataset ENCODE Transcription Factor Targets (part 4 of 4)
Set type: transcription factor
Association: target gene-transcription factor associations by binding of transcription factor near transcription start site of gene
Measurement: transcription factor DNA-binding by ChIP-seq

Genes, continued:
RABGGTA, RABGGTB, RABIF, RABL3, RABL6, RACGAP1, RACK1, RAD1, RAD17, RAD18, RAD21, RAD21-AS1, RAD23B, RAD50, RAD51, RAD51AP2, RAD51B, RAD51C, RAD51D, RAD51L3-RFFL, RAD52, RAD54B, RAD54L, RAD9A, RAD9B,
RADIL, RAE1, RAET1G, RAET1K, RAF1, RAI2, RALA, RALBP1, RALGAPA1, RALGAPB, RALGDS, RALGPS1, RALGPS2, RALY, RALYL, RAMAC, RAMP1, RAMP2, RAN, RANBP10, RANBP17, RANBP2, RANBP3, RANBP6, RANBP9,
RANGAP1, RANGRF, RAP1B, RAP1GDS1, RAP2A, RAP2B, RAP2C, RAPGEF1, RAPGEF6, RAPH1, RARA, RARB, RARRES1, RARS1, RARS2, RASA1, RASA2, RASAL1, RASAL2, RASD1, RASEF, RASGEF1B, RASGRF2, RASGRP1, RASIP1,
RASL10B, RASL11A, RASL11B, RASSF10, RASSF2, RASSF3, RASSF5, RASSF6, RAVER1, RAVER2, RB1, RB1CC1, RBAK, RBAK-RBAKDN, RBBP4, RBBP5, RBBP6, RBBP7, RBBP8, RBBP9, RBCK1, RBFA, RBFOX1, RBIS, RBKS,
RBL1, RBL2, RBM10, RBM11, RBM12, RBM12B, RBM12B-AS1, RBM14, RBM14-RBM4, RBM15, RBM15B, RBM17, RBM18, RBM19, RBM20, RBM22, RBM23, RBM24, RBM25, RBM26, RBM26-AS1, RBM27, RBM28, RBM3, RBM34,
RBM39, RBM4, RBM41, RBM42, RBM43, RBM45, RBM47, RBM48, RBM4B, RBM6, RBM7, RBM8A, RBMS1, RBMS3, RBMX, RBMXL1, RBP1, RBP4, RBPJ, RBPJL, RBPMS2, RBSN, RBX1, RC3H2, RCAN1,
RCAN2, RCAN3, RCAN3AS, RCBTB1, RCBTB2, RCC2, RCCD1, RCE1, RCHY1, RCL1, RCN1, RCN2, RCOR1, RCOR2, RCOR3, RCSD1, RD3, RDH10, RDH11, RDX, RECK, RECQL, RECQL4, RECQL5, REEP2,
REEP3, REEP4, REEP5, REEP6, REL, RELCH, RELL1, RELN, RELT, REM1, REM2, RENBP, RERE, RERG, RESF1, REST, RET, RETREG1, RETREG2, RETSAT, REV1, REV3L, REX1BD, REXO2, REXO4,
RFC1, RFC2, RFC3, RFC4, RFESD, RFFL, RFK, RFPL2, RFT1, RFTN1, RFTN2, RFWD3, RFX1, RFX3, RFX4, RFX5, RFX6, RFX7, RFXANK, RFXAP, RGCC, RGL1, RGL2, RGL4, RGMA,
RGMB, RGP1, RGS14, RGS16, RGS17, RGS2, RGS22, RGS4, RGS5, RGS6, RGS7, RGS7BP, RGS8, RGS9BP, RHAG, RHBDD1, RHBDD2, RHBDF1, RHBDF2, RHBG, RHCG, RHEB, RHEBL1, RHNO1, RHOA,
RHOB, RHOBTB1, RHOBTB3, RHOD, RHOF, RHOH, RHOJ, RHOQ, RHOT1, RHOV, RHPN1, RHPN1-AS1, RIBC1, RIBC2, RIC1, RIC3, RIC8A, RIC8B, RICTOR, RIDA, RIF1, RIGI, RILP, RILPL1, RILPL2,
RIMKLB, RIMOC1, RIMS2, RIN1, RINL, RINT1, RIOK1, RIOK2, RIOK3, RIOX1, RIPK1, RIPK2, RIPK3, RIPK4, RIPOR2, RIPOR3, RIPPLY2, RIPPLY3, RIT1, RITA1, RLF, RLIG1, RLIM, RMC1, RMDN1,
RMDN3, RMI1, RMND1, RMP64, RMRP, RMST, RNASE1, RNASE11, RNASE12, RNASE4, RNASE7, RNASE8, RNASE9, RNASEH1, RNASEH2B, RNASEH2C, RNASET2, RND1, RND2, RND3, RNF10, RNF103, RNF11, RNF111, RNF115,
RNF121, RNF122, RNF123, RNF125, RNF126, RNF13, RNF130, RNF135, RNF138, RNF138P1, RNF139, RNF141, RNF144A, RNF144B, RNF145, RNF146, RNF149, RNF150, RNF151, RNF152, RNF166, RNF168, RNF169, RNF170, RNF175,
RNF180, RNF181, RNF182, RNF185, RNF187, RNF19A, RNF19B, RNF2, RNF20, RNF207, RNF213, RNF216, RNF216P1, RNF217-AS1, RNF24, RNF32, RNF32-DT, RNF34, RNF38, RNF39, RNF4, RNF41, RNF43, RNF44, RNF5P1,
RNF6, RNF7, RNF8, RNFT1, RNFT2, RNGTT, RNH1, RNMT, RNPS1, RNU11, RNU12, RNU4ATAC, RNU6ATAC, ROBO1, ROBO2, ROBO3, ROCK1, ROCK1P1, ROCK2, ROGDI, ROM1, ROMO1, ROPN1L, ROR1, ROR2,
RORA, RORB, RP9, RP9P, RPA2, RPAIN, RPAP2, RPF1, RPF2, RPGR, RPGRIP1L, RPH3A, RPIA, RPL10, RPL12, RPL14, RPL15, RPL17, RPL17-C18orf32, RPL18, RPL18A, RPL19, RPL22L1, RPL23, RPL23A,
RPL24, RPL26, RPL27, RPL28, RPL29, RPL3, RPL30, RPL31, RPL34, RPL35, RPL35A, RPL36A, RPL36A-HNRNPH2, RPL36AL, RPL37, RPL38, RPL39, RPL39L, RPL41, RPL5, RPL6, RPL7, RPL7A, RPL7L1, RPL8,
RPL9, RPLP0, RPLP1, RPN1, RPP14, RPP25, RPP25L, RPP30, RPP38, RPP38-DT, RPP40, RPPH1, RPRD1A, RPRD1B, RPRD2, RPRM, RPRML, RPS10, RPS10-NUDT3, RPS11, RPS13, RPS15, RPS15A, RPS16, RPS19,
RPS19BP1, RPS2, RPS20, RPS21, RPS23, RPS24, RPS25, RPS26, RPS27, RPS27A, RPS27L, RPS28, RPS29, RPS3, RPS3A, RPS4X, RPS4Y1, RPS5, RPS6, RPS6KA1, RPS6KA2, RPS6KA3, RPS6KA4, RPS6KA5, RPS6KA6,
RPS6KB1, RPS6KB2, RPS6KC1, RPS6KL1, RPS7, RPS7P5, RPS8, RPS9, RPSA, RPSAP52, RPTOR, RPUSD2, RPUSD3, RPUSD4, RRAD, RRAGA, RRAGB, RRAGC, RRAGD, RRAS, RRBP1, RREB1, RRM1, RRM2, RRM2B,
RRN3P3, RRP1, RRP15, RRP1B, RRP9, RRS1, RSAD1, RSBN1, RSBN1L, RSF1, RSKR, RSL1D1, RSL24D1, RSPH3, RSPH4A, RSPH6A, RSPH9, RSPO1, RSPO2, RSPO3, RSPO4, RSPRY1, RSRC1, RSRC2, RSRP1,
RSU1, RTBDN, RTCA, RTCB, RTEL1, RTEL1-TNFRSF6B, RTF1, RTKN, RTKN2, RTL10, RTL8A, RTL8C, RTL9, RTN1, RTN2, RTN3, RTN4, RTP1, RTRAF, RTTN, RUBCN, RUBCNL, RUFY2, RUFY4, RUNX1,
RUSC1, RUSC1-AS1, RUSC2, RUSF1, RUVBL1, RUVBL2, RWDD1, RWDD2A, RWDD2B, RWDD3, RWDD4, RXFP3, RXFP4, RXRA, RXYLT1, RYBP, RYR2, RYR3, S100A1, S100A10, S100A11, S100A13, S100A14, S100A2, S100A5,
S100B, S100PBP, S100Z, S1PR1, S1PR3, S1PR5, SAAL1, SAC3D1, SACK1B, SACK1D, SACK1E, SACK1F, SACK1G, SACM1L, SACS, SAE1, SAFB, SAFB2, SALL1, SALL2, SALL3, SALL4, SAMD1, SAMD10, SAMD12,
SAMD12-AS1, SAMD13, SAMD14, SAMD15, SAMD4A, SAMD5, SAMHD1, SAMM50, SAMSN1, SAMTOR, SANBR, SAP18, SAP30, SAP30BP, SAP30L, SAPCD2, SAR1A, SAR1B, SARAF, SARDH, SARM1, SARNP, SARS1, SARS2, SART1,
SART3, SASH1, SASS6, SAT1, SAV1, SAXO5, SAXO6, SAYSD1, SBDS, SBF2, SBK1, SBK3, SC5D, SCAF1, SCAF11, SCAF4, SCAF8, SCAI, SCAMP1, SCAMP2, SCAMP3, SCAMP4, SCAMP5, SCAND1, SCAND2P,
SCAP, SCARA5, SCARB1, SCARB2, SCARF2, SCARNA13, SCARNA16, SCARNA17, SCARNA2, SCARNA27, SCCPDH, SCD, SCD5, SCFD1, SCFD2, SCG3, SCG5, SCGB1C1, SCGB1D1, SCGB3A1, SCGN, SCHIP1, SCIN, SCLT1, SCLY,
SCMH1, SCML2, SCN2B, SCN3B, SCN5A, SCN8A, SCN9A, SCNM1, SCNN1A, SCO1, SCO2, SCPEP1, SCRIB, SCRN2, SCRN3, SCT, SCUBE1, SCUBE3, SCYL2, SCYL3, SDAD1, SDC1, SDC2, SDC3, SDC4P,
SDCCAG8, SDE2, SDF2, SDHA, SDHAF1, SDHAF2, SDHAF3, SDHAF4, SDHAP3, SDHC, SDK1, SEC11A, SEC11C, SEC13, SEC14L1, SEC14L2, SEC14L4, SEC14L5, SEC22A, SEC22B, SEC22C, SEC23A, SEC23B, SEC23IP, SEC24A,
SEC24B, SEC24B-AS1, SEC24C, SEC24D, SEC31A, SEC31B, SEC61A1, SEC61A2, SEC61B, SEC62, SEC63, SECISBP2, SECISBP2L, SECTM1, SEH1L, SEL1L, SELENBP1, SELENOF, SELENOH, SELENOI, SELENOK, SELENON, SELENOO, SELENOP, SELENOT,
SELENOV, SELENOW, SEM1, SEMA3C, SEMA3E, SEMA3G, SEMA4B, SEMA4C, SEMA5A, SEMA6B, SEMA6C, SEMA6D, SEMA7A, SENP1, SENP2, SENP3, SENP3-EIF4A1, SENP5, SENP7, SEPHS1, SEPHS2, SEPSECS, SEPT5-GP1BB, SEPTIN10, SEPTIN11,
SEPTIN12, SEPTIN2, SEPTIN6, SEPTIN7, SEPTIN9, SERAC1, SERBP1, SERF2, SERF2-C15ORF63, SERINC1, SERINC2, SERINC3, SERINC4, SERINC5, SERP1, SERP2, SERPINA11, SERPINA12, SERPINB8, SERPINB9, SERPINE1, SERPINE2, SERPINF1, SERPINI1, SERTAD1,
SERTAD3, SERTM1, SESN1, SESN2, SESN3, SET, SETBP1, SETD1B, SETD2, SETD3, SETD4, SETD5, SETD6, SETD7, SETD9, SETDB1, SETDB2, SETX, SEZ6, SEZ6L, SEZ6L2, SF1, SF3A1, SF3A3, SF3B1,
SF3B2, SF3B3, SF3B4, SF3B5, SF3B6, SFI1, SFMBT1, SFMBT2, SFPQ, SFR1, SFRP1, SFRP2, SFRP4, SFRP5, SFT2D1, SFT2D3, SFTA3, SFTPA2, SFXN2, SFXN5, SGCB, SGCE, SGCZ, SGF29, SGIP1,
SGK1, SGK3, SGMS2, SGO1, SGPL1, SGPP1, SGPP2, SGSM1, SGSM2, SGSM3, SGTA, SGTB, SH2B1, SH2D1A, SH2D3A, SH2D4A, SH2D5, SH2D7, SH3BGR, SH3BGRL, SH3BGRL2, SH3BP2, SH3BP5L, SH3GL1, SH3GL2,
SH3GL3, SH3GLB1, SH3GLB2, SH3KBP1, SH3PXD2A, SH3PXD2B, SH3RF1, SH3RF2, SH3RF3, SH3TC1, SH3YL1, SHANK3, SHB, SHBG, SHC1, SHC2, SHC3, SHC4, SHCBP1, SHD, SHF, SHFL, SHISA2, SHISA3, SHISA5,
SHISA6, SHISA9, SHISAL2B, SHLD2, SHMT2, SHOC2, SHOX2, SHPK, SHPRH, SHQ1, SHROOM2, SHROOM3, SHROOM4, SHTN1, SIAH1, SIAH2, SIAH3, SIDT1, SIDT2, SIGIRR, SIGLECL1, SIGMAR1, SIK2, SIK3, SIKE1,
SIL1, SIM2, SIN3A, SIN3B, SINHCAF, SIPA1L3, SIRAL1, SIRAL2, SIRPA, SIRT1, SIRT2, SIRT4, SIRT5, SIRT6, SIVA1, SIX1, SIX4, SIX5, SIX6, SKA2, SKA3, SKAP2, SKIDA1, SKIL, SKP1,
SKP2, SLAIN1, SLAIN2, SLC10A2, SLC10A3, SLC10A7, SLC11A2, SLC12A2, SLC12A3, SLC12A4, SLC12A6, SLC12A9, SLC13A3, SLC13A4, SLC15A2, SLC15A3, SLC15A4, SLC16A1, SLC16A10, SLC16A11, SLC16A12, SLC16A13, SLC16A14, SLC16A2, SLC16A5,
SLC16A6, SLC16A8, SLC16A9, SLC17A5, SLC17A6, SLC17A7, SLC17A9, SLC18A2, SLC18A3, SLC18B1, SLC19A2, SLC1A1, SLC1A2, SLC1A3, SLC1A4, SLC20A1, SLC20A2, SLC22A11, SLC22A14, SLC22A15, SLC22A20P, SLC22A23, SLC22A3, SLC22A4, SLC22A5,
SLC24A1, SLC24A2, SLC24A3, SLC25A12, SLC25A13, SLC25A14, SLC25A15, SLC25A16, SLC25A17, SLC25A18, SLC25A19, SLC25A21, SLC25A23, SLC25A24, SLC25A25, SLC25A28, SLC25A3, SLC25A30, SLC25A32, SLC25A33, SLC25A36, SLC25A37, SLC25A38, SLC25A4, SLC25A40,
SLC25A42, SLC25A43, SLC25A44, SLC25A45, SLC25A46, SLC25A48, SLC25A5, SLC25A5-AS1, SLC25A51, SLC25A53, SLC25A6, SLC26A10P, SLC26A2, SLC26A4, SLC26A5, SLC26A6, SLC26A8, SLC27A1, SLC27A2, SLC27A3, SLC27A4, SLC27A5, SLC29A2, SLC29A3, SLC2A10,
SLC2A11, SLC2A12, SLC2A13, SLC2A4, SLC2A4RG, SLC2A8, SLC30A1, SLC30A10, SLC30A2, SLC30A3, SLC30A4, SLC30A5, SLC30A6, SLC30A7, SLC30A9, SLC31A1, SLC33A1, SLC34A2, SLC35A1, SLC35A2, SLC35A3, SLC35A4, SLC35A5, SLC35B1, SLC35B2,
SLC35B3, SLC35B4, SLC35C1, SLC35D1, SLC35D2, SLC35D3, SLC35D4, SLC35E3, SLC35E4, SLC35F1, SLC35F2, SLC35F4, SLC35F5, SLC35G1, SLC35G2, SLC36A1, SLC36A2, SLC36A4, SLC37A3, SLC37A4, SLC38A10, SLC38A12, SLC38A2, SLC38A5, SLC38A6,
SLC38A7, SLC38A8, SLC38A9, SLC39A10, SLC39A11, SLC39A13, SLC39A14, SLC39A2, SLC39A3, SLC39A5, SLC39A6, SLC39A8, SLC39A9, SLC3A2, SLC40A1, SLC41A1, SLC43A2, SLC43A3, SLC44A1, SLC44A3, SLC45A4, SLC46A1, SLC46A3, SLC47A1, SLC49A4,
SLC4A1, SLC4A10, SLC4A11, SLC4A1AP, SLC4A4, SLC4A8, SLC4A9, SLC52A2, SLC5A3, SLC5A6, SLC60A1, SLC60A2, SLC61A1, SLC67A1-AS, SLC67A2, SLC68A1, SLC6A1, SLC6A15, SLC6A2, SLC6A4, SLC6A5, SLC6A6, SLC6A8, SLC6A9, SLC71A1,
SLC75A1, SLC7A1, SLC7A11, SLC7A14, SLC7A2, SLC7A4, SLC7A5, SLC7A6, SLC7A6OS, SLC7A7, SLC8A3, SLC8B1, SLC9A1, SLC9A5, SLC9A7, SLC9A7P1, SLC9A8, SLC9B1, SLC9B2, SLC9C1, SLC9C2, SLC9D1, SLCO2B1, SLCO3A1, SLCO4C1,
SLCO5A1, SLEAR, SLF1, SLF2, SLFN11, SLFN12, SLFN13, SLFNL1, SLIRP, SLIRP-OT1, SLIT1, SLIT2, SLITRK1, SLITRK2, SLITRK3, SLITRK4, SLITRK5, SLITRK6, SLK, SLMAP, SLTM, SLU7, SLX4, SLX4IP, SLX9,
SMAD1, SMAD2, SMAD3, SMAD4, SMAD5, SMAD5-AS1, SMAD7, SMAD9, SMAGP, SMAP1, SMAP2, SMARCA2, SMARCA4, SMARCA5, SMARCAD1, SMARCC1, SMARCC2, SMARCD1, SMARCD3, SMC1A, SMC1B, SMC2, SMC3, SMC4, SMC5,
SMC6, SMCHD1, SMCO1, SMCO4, SMCR8, SMDT1, SMG1, SMG5, SMG8, SMG9, SMIM10, SMIM10L2B, SMIM12, SMIM13, SMIM14, SMIM15, SMIM19, SMIM20, SMIM29, SMIM3, SMIM43, SMIM5, SMIM7, SMIM8, SMO,
SMOC1, SMOC2, SMPD1, SMPD3, SMPDL3A, SMPDL3B, SMUG1, SMURF2, SMYD2, SMYD3, SMYD5, SNAI1, SNAI2, SNAI3, SNAP23, SNAP25, SNAP29, SNAP47, SNAP91, SNAPC1, SNAPC3, SNAPC5, SNCA, SNCB, SND1,
SND1-IT1, SNF8, SNHG1, SNHG10, SNHG11, SNHG12, SNHG15, SNHG20, SNHG32, SNHG4, SNHG5, SNHG6, SNHG8, SNHG9, SNORA10, SNORA11, SNORA13, SNORA14B, SNORA16A, SNORA16B, SNORA17A, SNORA17B, SNORA18, SNORA21, SNORA24,
SNORA25, SNORA26, SNORA27, SNORA29, SNORA31, SNORA32, SNORA33, SNORA4, SNORA40, SNORA41, SNORA44, SNORA48, SNORA50C, SNORA51, SNORA52, SNORA55, SNORA56, SNORA57, SNORA5A, SNORA5B, SNORA5C, SNORA6, SNORA61, SNORA62, SNORA63,
SNORA64, SNORA65, SNORA66, SNORA67, SNORA68, SNORA69, SNORA70, SNORA71A, SNORA71B, SNORA71C, SNORA71D, SNORA71E, SNORA74A, SNORA78, SNORA80B, SNORA81, SNORA84, SNORA9, SNORD10, SNORD100, SNORD102, SNORD103B, SNORD104, SNORD105B, SNORD110,
SNORD115-25, SNORD115-26, SNORD116-16, SNORD116-17, SNORD116-18, SNORD116-19, SNORD116-25, SNORD116-5, SNORD117, SNORD12, SNORD121B, SNORD124, SNORD126, SNORD12B, SNORD12C, SNORD139, SNORD15A, SNORD15B, SNORD1A, SNORD1B, SNORD1C, SNORD2, SNORD21, SNORD22, SNORD23,
SNORD24, SNORD25, SNORD26, SNORD27, SNORD28, SNORD29, SNORD30, SNORD31, SNORD32A, SNORD33, SNORD34, SNORD35A, SNORD35B, SNORD36A, SNORD36B, SNORD36C, SNORD37, SNORD38A, SNORD38B, SNORD42A, SNORD42B, SNORD43, SNORD44, SNORD45A, SNORD45B,
SNORD45C, SNORD46, SNORD47, SNORD48, SNORD49A, SNORD49B, SNORD4B, SNORD5, SNORD50A, SNORD50B, SNORD51, SNORD52, SNORD54, SNORD55, SNORD56, SNORD56B, SNORD57, SNORD58A, SNORD58B, SNORD58C, SNORD59A, SNORD59B, SNORD61, SNORD65, SNORD68,
SNORD72, SNORD73A, SNORD77, SNORD78, SNORD79, SNORD80, SNORD81, SNORD82, SNORD83A, SNORD83B, SNORD86, SNORD87, SNORD88A, SNORD88B, SNORD88C, SNORD93, SNORD95, SNORD96A, SNORD98, SNORD99, SNPH, SNRK, SNRNP200, SNRNP25, SNRNP27,
SNRNP35, SNRNP40, SNRNP70, SNRPA, SNRPA1, SNRPB, SNRPC, SNRPD1, SNRPD2, SNRPD3, SNRPE, SNRPF, SNRPG, SNRPN, SNTA1, SNTB1, SNTB2, SNTG1, SNU13, SNUPN, SNURF, SNW1, SNX1, SNX11, SNX13,
SNX14, SNX15, SNX16, SNX17, SNX18, SNX19, SNX2, SNX21, SNX22, SNX24, SNX25, SNX27, SNX29, SNX3, SNX30, SNX32, SNX4, SNX6, SNX7, SNX8, SNX9, SOAT1, SOBP, SOCS1, SOCS2,
SOCS3, SOCS4, SOCS5, SOCS7, SOD1, SOD2, SON, SORBS2, SORCS2, SORCS3, SORD, SORL1, SORT1, SOS1, SOS2, SOST, SOWAHA, SOWAHB, SOWAHC, SOWAHD, SOX1, SOX10, SOX11, SOX12, SOX2,
SOX2-OT, SOX21, SOX3, SOX30, SOX4, SOX5, SOX7, SOX9, SP1, SP3, SP4, SP5, SP8, SP9, SPA17, SPACA9, SPACDR, SPAG1, SPAG16, SPAG4, SPAG5, SPAG5-AS1, SPAG7, SPAG8, SPAG9,
SPARC, SPART-AS1, SPAST, SPATA17, SPATA18, SPATA2, SPATA24, SPATA2L, SPATA31E1, SPATA32, SPATA4, SPATA6, SPATA6L, SPATA7, SPATC1L, SPATS1, SPATS2, SPC24, SPC25, SPCS1, SPCS2, SPCS3, SPDL1, SPDYA, SPECC1,
SPECC1L, SPEF1, SPEF2, SPEG, SPEM1, SPEN, SPEN-AS1, SPG11, SPG21, SPG7, SPHK2, SPHKAP, SPICE1, SPIDR, SPIN1, SPIN2A, SPIN4, SPINK2, SPINT1, SPINT2, SPIRE1, SPIRE2, SPMIP3, SPMIP6, SPMIP8,
SPN, SPNS1, SPO11, SPOCD1, SPOCK1, SPOCK2, SPOCK3, SPON1, SPOP, SPOPL, SPP1, SPPL2A, SPPL3, SPR, SPRED1, SPRED2, SPRED3, SPRING1, SPRN, SPRTN, SPRY1, SPRY2, SPRY4, SPRYD3, SPRYD4,
SPRYD7, SPSB2, SPSB3, SPSB4, SPTAN1, SPTBN1, SPTBN2, SPTBN4, SPTBN5, SPTLC1, SPTLC2, SPTSSA, SPTSSB, SPTY2D1, SPX, SQLE, SQOR, SRA1, SRBD1, SRC, SRCAP, SRCIN1, SRD5A3, SREBF1, SREBF2,
SREK1, SREK1IP1, SRF, SRFBP1, SRGAP1, SRGAP3, SRGN, SRM, SRP14, SRP19, SRP54, SRP72, SRP9, SRPK1, SRPK2, SRPK3, SRPX2, SRRD, SRRM1, SRRM3, SRRM4, SRRT, SRSF1, SRSF10, SRSF11,
SRSF12, SRSF2, SRSF3, SRSF5, SRSF6, SRSF7, SRSF8, SRSF9, SRY, SS18, SS18L1, SS18L2, SSB, SSBP1, SSBP2, SSH1, SSH2, SSH3, SSMEM1, SSR1, SSR3, SSR4, SSR4P1, SST, SSTR3,
SSTR5, SSX2IP, ST13, ST14, ST20, ST20-AS1, ST20-MTHFS, ST3GAL2, ST3GAL3, ST3GAL5, ST3GAL6, ST6GAL1, ST6GAL2, ST6GALNAC1, ST6GALNAC2, ST6GALNAC3, ST6GALNAC4, ST6GALNAC5, ST6GALNAC6, ST7, ST7-AS1, ST7-OT4, ST7L, ST8SIA1, ST8SIA2,
ST8SIA3, ST8SIA4, ST8SIA5, ST8SIA6, STAB1, STAC, STAG1, STAG2, STAM, STAM2, STAMBPL1, STAR, STARD3, STARD3NL, STARD4, STARD7, STARD8, STARD9, STAT1, STAT2, STAT3, STAT5A, STAT5B, STAT6, STAU1,
STAU2, STBD1, STC1, STEAP1, STEAP1B, STEAP2, STEAP3, STEEP1, STIL, STIM1, STIM2, STING1, STIP1, STK10, STK11IP, STK17A, STK17B, STK26, STK3, STK32A, STK32B, STK33, STK35, STK38, STK38L,
STK39, STK4, STK40, STKLD1, STMN1, STMN2, STMP1, STN1, STOM, STOML1, STOML2, STON1, STON1-GTF2A1L, STOX2, STPG1, STPG2, STRA8, STRADA, STRADB, STRAP, STRIP1, STRIP2, STRN, STRN3, STT3A,
STT3B, STUB1, STX10, STX11, STX12, STX16, STX16-NPEPL1, STX17, STX18, STX1B, STX3, STX4, STX5, STX6, STX7, STX8, STXBP1, STXBP3, STXBP4, STXBP5, STXBP5L, STXBP6, STYK1, STYX, STYXL1,
SUB1, SUCLA2, SUCLG2, SUCO, SUDS3, SUFU, SUGCT, SUGP1, SUGP2, SUGT1, SUGT1P3, SULF1, SULF2, SULT1C2, SUMF1, SUMF2, SUMO1, SUMO2, SUOX, SUPT16H, SUPT3H, SUPT4H1, SUPT5H, SUPT6H, SUPT7L,
SUPV3L1, SURF4, SURF6, SUSD1, SUSD2, SUSD3, SUSD5, SUV39H1, SUV39H2, SUZ12P1, SV2B, SV2C, SVBP, SVEP1, SVIL, SVIP, SVOP, SVOPL, SWAP70, SWI5, SWSAP1, SWT1, SYAP1, SYBU, SYCE2,
SYCE3, SYCN, SYCP2L, SYDE2, SYF2, SYK, SYMPK, SYN1, SYN3, SYNC, SYNCRIP, SYNE1, SYNE2, SYNE3, SYNE4, SYNGAP1, SYNGR4, SYNJ1, SYNJ2, SYNJ2BP, SYNJ2BP-COX16, SYNM, SYNPO2, SYNPR, SYNRG,
SYP, SYPL1, SYS1, SYS1-DBNDD2, SYT1, SYT10, SYT11, SYT12, SYT13, SYT14, SYT2, SYT4, SYT5, SYT7, SYT9, SYTL2, SYTL4, SYVN1, SZRD1, SZT2, TAB1, TAB2, TAB3, TAC1, TAC4,
TACC3, TACO1, TACR1, TACSTD2, TADA1, TADA2A, TADA2B, TADA3, TAF1, TAF10, TAF11, TAF12, TAF13, TAF15, TAF1A, TAF1B, TAF1C, TAF3, TAF4, TAF4B, TAF5, TAF5L, TAF6, TAF6L, TAF7,
TAF8, TAF9, TAFA2, TAFA4, TAFAZZIN, TAGLN, TAGLN2, TAGLN3, TALDO1, TAMM41, TANC1, TANGO6, TAOK1, TAOK3, TAPBPL, TAPT1, TARBP1, TARBP2, TARDBP, TARS1, TARS2, TARS3, TAS1R1, TAS1R3, TAS2R3,
TAS2R38, TAS2R7, TASOR, TASP1, TATDN1, TATDN2, TATDN3, TAX1BP1, TAX1BP3, TBC1D1, TBC1D10A, TBC1D10B, TBC1D12, TBC1D13, TBC1D14, TBC1D15, TBC1D19, TBC1D2, TBC1D20, TBC1D22A, TBC1D22B, TBC1D23, TBC1D25, TBC1D2B, TBC1D30,
TBC1D31, TBC1D32, TBC1D4, TBC1D5, TBC1D7, TBC1D8, TBC1D8B, TBC1D9, TBCA, TBCB, TBCC, TBCCD1, TBCD, TBCE, TBCK, TBK1, TBL1X, TBL1XR1, TBL2, TBL3, TBP, TBPL1, TBPL2, TBR1, TBX1,
TBX10, TBX18, TBX20, TBX3, TBX6, TBXAS1, TBXT, TCAF1, TCAIM, TCAP, TCEA1, TCEA3, TCEAL1, TCEANC, TCEANC2, TCERG1, TCF12, TCF15, TCF20, TCF23, TCF24, TCF25, TCF3, TCF7, TCF7L2,
TCFL5, TCHP, TCIRG1, TCL1B, TCN2, TCOF1, TCP1, TCP10L, TCP11L1, TCTA, TCTN1, TCTN3, TDG, TDP1, TDP2, TDRD3, TDRD7, TDRKH, TDRP, TEAD2, TEAD3, TEAD4, TEC, TECPR2, TECR,
TEFM, TEKT4P2, TEKTIP1, TELO2, TEN1, TEN1-CDK3, TENT2, TENT4B, TENT5A, TENT5C, TEP1, TERB1, TERB2, TERC, TERF1, TERF2IP, TERT, TESK1, TESK2, TET1, TET2, TEX10, TEX14, TEX2, TEX261,
TEX264, TEX30, TEX38, TEX56P, TEX9, TFAM, TFAP2A, TFAP2B, TFAP2C, TFAP4, TFB1M, TFB2M, TFCP2, TFCP2L1, TFDP1, TFDP2, TFE3, TFG, TFIP11, TFPI2, TFPT, TFRC, TGDS, TGFA, TGFB1,
TGFB2, TGFB3, TGFBI, TGFBR1, TGFBR2, TGFBRAP1, TGIF2, TGIF2-RAB5IF, TGM2, TGOLN2, TGS1, THADA, THAP1, THAP10, THAP11, THAP12, THAP2, THAP3, THAP4, THAP5, THAP6, THAP8, THAP9, THBD, THBS1,
THBS2, THBS3, THEM4, THEM6, THG1L, THNSL1, THOC1, THOC2, THOC5, THOP1, THRA, THRAP3, THRB, THSD1P1, THSD7A, THUMPD1, THUMPD2, THYN1, TIA1, TIAL1, TIAM1, TICAM2, TICRR, TIFA, TIGAR,
TIGD1, TIGD2, TIGD3, TIGD4, TIGD5, TIGD6, TIGD7, TIMCC, TIMELESS, TIMM10, TIMM10B, TIMM13, TIMM17A, TIMM17B, TIMM21, TIMM29, TIMM44, TIMM50, TIMM8A, TIMM9, TIMMDC1, TIMP1, TIMP3, TIMP4, TINAGL1,
TINF2, TIPARP, TIPARP-AS1, TIPE2, TIPIN, TIPRL, TJAP1, TJP1, TJP2, TK1, TK2, TKFC, TKTL2, TLCD1, TLCD2, TLCD3A, TLCD3B, TLCD4-RWDD3, TLCD5, TLE1, TLE3, TLE4, TLL1, TLL2, TLR2,
TLR3, TLR6, TM2D1, TM2D2, TM2D3, TM4SF18, TM7SF2, TM7SF3, TM9SF1, TM9SF2, TM9SF3, TM9SF4, TMA16, TMBIM1, TMBIM4, TMBIM6, TMC3, TMC4, TMC5, TMC7, TMCC1, TMCC2, TMCO1, TMCO6, TMED10,
TMED2, TMED3, TMED4, TMED5, TMED7, TMED7-TICAM2, TMED8, TMEFF1, TMEFF2, TMEM101, TMEM106A, TMEM106B, TMEM107, TMEM108, TMEM109, TMEM11, TMEM114, TMEM115, TMEM116, TMEM117, TMEM120A, TMEM121, TMEM121B, TMEM123, TMEM125,
TMEM126A, TMEM126B, TMEM127, TMEM128, TMEM129, TMEM130, TMEM131, TMEM131L, TMEM132A, TMEM132C, TMEM132D, TMEM134, TMEM135, TMEM138, TMEM139, TMEM140, TMEM143, TMEM144, TMEM14A, TMEM14B, TMEM14C, TMEM14EP, TMEM150A, TMEM150C, TMEM151A,
TMEM154, TMEM158, TMEM161A, TMEM161B, TMEM163, TMEM164, TMEM165, TMEM167A, TMEM167B, TMEM168, TMEM169, TMEM17, TMEM170A, TMEM170B, TMEM171, TMEM175, TMEM177, TMEM179, TMEM179B, TMEM183A, TMEM183BP, TMEM184A, TMEM185A, TMEM185B, TMEM186,
TMEM187, TMEM190, TMEM191A, TMEM192, TMEM196, TMEM198, TMEM198B, TMEM200C, TMEM201, TMEM202, TMEM204, TMEM205, TMEM208, TMEM209, TMEM213, TMEM214, TMEM215, TMEM216, TMEM217, TMEM222, TMEM223, TMEM229A, TMEM229B, TMEM230, TMEM231,
TMEM232, TMEM233, TMEM234, TMEM237, TMEM238, TMEM239, TMEM242, TMEM243, TMEM245, TMEM248, TMEM25, TMEM250, TMEM255B, TMEM258, TMEM259, TMEM26, TMEM260, TMEM263, TMEM266, TMEM267, TMEM268, TMEM273, TMEM277P, TMEM33, TMEM37,
TMEM38A, TMEM38B, TMEM39A, TMEM39B, TMEM41A, TMEM41B, TMEM42, TMEM43, TMEM44, TMEM47, TMEM50A, TMEM50B, TMEM51, TMEM51-AS1, TMEM52, TMEM53, TMEM59, TMEM59L, TMEM60, TMEM61, TMEM62, TMEM63A, TMEM63C, TMEM64, TMEM65,
TMEM68, TMEM69, TMEM70, TMEM74, TMEM79, TMEM80, TMEM86A, TMEM87A, TMEM87B, TMEM91, TMEM92, TMEM94, TMEM97, TMEM9B, TMF1, TMLHE, TMOD1, TMOD4, TMPO, TMPPE, TMPRSS11F, TMPRSS2, TMSB10, TMSB15B, TMSB4X,
TMSB4Y, TMT1A, TMT1B, TMTC1, TMTC2, TMTC3, TMUB2, TMX1, TMX3, TMX4, TNC, TNFAIP1, TNFAIP3, TNFAIP8, TNFAIP8L2-SCNM1, TNFRSF10A, TNFRSF10A-DT, TNFRSF10B, TNFRSF10C, TNFRSF10D, TNFRSF11A, TNFRSF11B, TNFRSF12A, TNFRSF13C, TNFRSF1B,
TNFRSF21, TNFRSF6B, TNFRSF8, TNFRSF9, TNFSF12, TNFSF12-TNFSF13, TNFSF15, TNFSF9, TNIK, TNIP2, TNK1, TNK2, TNKS, TNKS2, TNNI2, TNNI3, TNNT1, TNPO1, TNPO2, TNPO3, TNR, TNRC18, TNRC6B, TNS3, TNS4,
TOB1, TOB2, TOB2P1, TOE1, TOGARAM1, TOGARAM2, TOM1L1, TOMM20, TOMM20L, TOMM34, TOMM40, TOMM5, TOMM6, TOMM7, TOMM70, TOP1, TOP2A, TOP2B, TOP3A, TOP3B, TOP6BL, TOPORS, TOR1A, TOR1AIP1, TOR2A,
TOR3A, TOR4A, TOX2, TOX4, TP53, TP53BP1, TP53BP2, TP53I11, TP53I13, TP53I3, TP53INP1, TP53TG1, TP73, TPBG, TPCN1, TPCN2, TPD52, TPD52L1, TPGS1, TPGS2, TPH2, TPI1, TPI1P2, TPK1, TPM1,
TPM2, TPMT, TPP2, TPPP2, TPPP3, TPR, TPRA1, TPRKB, TPSD1, TPST1, TPT1, TPTEP1, TPX2, TRA2A, TRA2B, TRABD, TRABD2A, TRAF3, TRAF3IP2, TRAF3IP2-AS1, TRAF4, TRAF5, TRAF6, TRAFD1, TRAIP,
TRAK2, TRAM1, TRAM1L1, TRAM2, TRANK1, TRAP1, TRAPPC10, TRAPPC11, TRAPPC12, TRAPPC13, TRAPPC2, TRAPPC2B, TRAPPC2L, TRAPPC3, TRAPPC4, TRAPPC5, TRAPPC6A, TRAPPC6B, TRAPPC8, TRAPPC9, TRDMT1, TRERF1, TREX1, TRHDE, TRIAP1,
TRIB1, TRIB2, TRIB3, TRIL, TRIM13, TRIM14, TRIM21, TRIM22, TRIM23, TRIM24, TRIM25, TRIM3, TRIM32, TRIM33, TRIM35, TRIM36, TRIM37, TRIM38, TRIM4, TRIM41, TRIM44, TRIM46, TRIM47, TRIM5, TRIR,
TRMO, TSLIG3A, TSLIG3B, TSLIG3C, UQCC5, UQCC6, USF3, UTP25, UTP4, VCF1, VIRMA, VMA22, VPS35L, VPS50, WASHC2C, WASHC4, WASHC5, WDCP, WHRN, XTBD1, YJU2, YJU2B, YWHAH-AS1, ZBED11, ZFTA,
ZNF22-AS1, ZNF875

Gene list: CHD7
chromodomain helicase DNA binding protein 7. This gene encodes a protein that contains several helicase family domains. Mutations in this gene have been found in some patients with the CHARGE syndrome. [provided by RefSeq, Jul 2008] (NCBI Entrez Gene Database, 55636)
Link: http://www.ncbi.nlm.nih.gov/gene/55636
